Gene signatures from one study
Organism: Homo sapiens
Source: MSigDB 2026.2.Hs, vaccine response
Publication: Qiu S et al., PMID 29580160

Individuals fail to elicit protective antibody after hepatitis B vaccination remain at risk for hepatitis B virus infection. Analysis of the transcriptome of peripheral blood mononuclear cells (PBMCs) is essential to elucidate the characteristics of gene expression in non-responders. In this study, we enrolled seven responders who had received three injections and seven non-responders who had six injections of hepatitis B vaccine before. All the participants were then vaccinated with a three-dose boost regimen. Microarray analysis and Luminex assay were applied to examine mRNA expression and Th1/Th2/Th9/Th17/Th22/Treg cytokine and chemokine profiles in non-responders and responders. Differentially expressed genes in PBMCs of non-responders at 5 time points, i.e. pre-vaccination, 3 rd , 7 th , 28 th day post the first dose vaccination and 7 th day post the second dose vaccination indicated a dense network trend. Compared with responders, nine coding genes (BPI, DEFA1B, DEFA4, CEACAM8, MMP8, FOLR3, LTF, TCN1 and TKTL1) were significantly up-regulated in non-responders at all 5 time points, which could probably be the characteristic genes in hepatitis B vaccine non-responsiveness. Gene ontology analysis revealed that most of the DEGs were related with immune responses. Validation results of these 9 genes using quantitative real-time polymerase chain reaction were mostly consistent with the results of microarray. Cytokine analysis demonstrated that IL-27 and CXCL12 concentrations in responders were significantly higher than non-responders on the 3 rd day after the first dose and 7 th day after the second dose of vaccination, respectively. No significant difference was observed in other cytokine and chemokine signatures between the two groups. In conclusion, our results revealed characteristic transcriptome and cytokine changes in hepatitis B vaccine non-responders after boost immunization.

QIU_PBMC_HEPTATITIS_B_SURFACE_ANTIGEN_AGE_UNDER50_NON_RESPONDERS_VS_RESPONDERS_0DY_UP
Genes up-regulated in peripheral blood mononuclear cell non-responders vs responders in adults (<50) after exposure to Heptatitis B surface antigen vaccine (HBsAg) , time point 0D Source: Suppl Table 1.
19 genes: ABCA13, ARG1, BPI, CAMP, CEACAM8, CPA3, CRISP3, DEFA1B, DEFA4, DNM1P46, FOLR3, LTF, MMP8, MS4A3, OLR1, RNASE3, SLPI, TCN1, TKTL1

QIU_PBMC_HEPTATITIS_B_SURFACE_ANTIGEN_AGE_UNDER50_NON_RESPONDERS_VS_RESPONDERS_0_TO_35DY_JOINTLY_UP
Genes up-regulated in peripheral blood mononuclear cell non-responders vs responders in adults (<50) after exposure to Heptatitis B surface antigen vaccine (HBsAg) , time point 0, 3, 7, 28 and 35 jointly. Comment: these genes were upregulated at all five timepoints Source: Fig 3C.
9 genes: BPI, CEACAM8, DEFA1B, DEFA4, FOLR3, LTF, MMP8, TCN1, TKTL1

QIU_PBMC_HEPTATITIS_B_SURFACE_ANTIGEN_AGE_UNDER50_NON_RESPONDERS_VS_RESPONDERS_28DY_DN
Genes down-regulated in peripheral blood mononuclear cell non-responders vs responders in adults (<50) after exposure to Heptatitis B surface antigen vaccine (HBsAg) , time point 28D Source: Suppl Table 1.
11 genes: GYPA, SLC25A37, RPS26, DCAF12, ALAS2, RPS26P11, MIMS2, STRADB, SNCA, MBNL3, SLC4A1

QIU_PBMC_HEPTATITIS_B_SURFACE_ANTIGEN_AGE_UNDER50_NON_RESPONDERS_VS_RESPONDERS_28DY_UP
Genes up-regulated in peripheral blood mononuclear cell non-responders vs responders in adults (<50) after exposure to Heptatitis B surface antigen vaccine (HBsAg) , time point 28D Source: Suppl Table 1.
17 genes: ANXA3, ARG1, CAMP, CCL4, CEACAM8, CRISP3, DEFA1B, DEFA4, DLX4, DOCK4, FOLR3, LTF, MMP8, MS4A3, OLR1, TCN1, TKTL1

QIU_PBMC_HEPTATITIS_B_SURFACE_ANTIGEN_AGE_UNDER50_NON_RESPONDERS_VS_RESPONDERS_35DY_UP
Genes up-regulated in peripheral blood mononuclear cell non-responders vs responders in adults (<50) after exposure to Heptatitis B surface antigen vaccine (HBsAg) , time point 35D Source: Suppl Table 1.
15 genes: TCN1, CEACAM8, IFNG, CXCL10, TKTL1, FCGR1A, DEFA1B, MMP8, SERPING1, DEFA4, LTF, DLX4, CRISP3, CCL4, FCGR1BP

QIU_PBMC_HEPTATITIS_B_SURFACE_ANTIGEN_AGE_UNDER50_NON_RESPONDERS_VS_RESPONDERS_3DY_UP
Genes up-regulated in peripheral blood mononuclear cell non-responders vs responders in adults (<50) after exposure to Heptatitis B surface antigen vaccine (HBsAg) , time point 3D Source: Suppl Table 1.
15 genes: ABCA13, ANXA3, ARG1, BPI, CEACAM1, CEACAM8, DEFA1B, DEFA4, FOLR3, IFNG, LTF, MMP8, MS4A3, TCN1, TKTL1

QIU_PBMC_HEPTATITIS_B_SURFACE_ANTIGEN_AGE_UNDER50_NON_RESPONDERS_VS_RESPONDERS_7DY_UP
Genes up-regulated in peripheral blood mononuclear cell non-responders vs responders in adults (<50) after exposure to Heptatitis B surface antigen vaccine (HBsAg) , time point 7D Source: Suppl Table 1.
32 genes: MIR3945HG, FOLR3, IL23A, SERPINB2, CCL4, DLX4, CEACAM8, MMP8, KCNJ2-AS1, CRISP3, TKTL1, IFNG, DEFA4, KCNJ2, TNF, DEFA1B, TCN1, TNFAIP6, ANXA3, KMO, CXCL8, LACC1, LTF, IRAK2, KISS1R, F3, ZC3H12C, ARG1, MS4A3, IL1RN, RIN2, RNASE3
